response to wounding
Danio rerio, FishEnrichr library Phenotype GeneRIF Predicted zscore

Set type: genes predicted for the term from their co-expression with genes already linked to it

Genes (53):
aicda, asic4a, atp6ap2, casp8, cd2ap, csf3a, cxcl11.1, egr1, enpp1, entpd1, fgf5, foxg1a, fzd2, galr2b, grna, havcr1, ifi30a, ifng1r, il1b, irf7, irf8, lgals2a, lyn, mafba, mcamb,
mfng, mpeg1.1, olfm1b, opn5, optn, otpa, p2rx3a, p2rx7, plin6, pmaip1, pnrc2, prex1, rasgrp4, rgs2, slc3a2a, slc7a7, snx5, spi1b, sst6.1, syk, tfec, tlr1, tmie, tnfb, tnfrsf1a,
trpv1, tspan36, valopa
